Organism: Mus musculus
Source: MSigDB 2026.2.Mm, GO biological process

Members (6):
Gda Pnp Uox Urad Urah Xdh

Gene set: GOBP_DEOXYGUANOSINE_CATABOLIC_PROCESS
deoxyguanosine catabolic process
Exact source: GO:0006161
